Organism: Homo sapiens
Source: Harmonizome dataset GeneRIF Biological Term Annotations
Set type: biological term
Association: gene-biological term associations from literature-supported statements describing functions of genes
Measurement: association by literature curation

Genes (93):
SRD5A2 MBD1 PTPN11 CYP17A1 RELN ADM PPARG CSF2RB IL6 DISC1 TPH2 ACP1 NPY2R ITGB3 HTR1D THBS4 CRHR1 ADCY7 IREB2 IGF2 UCP1 TP53 IGF1R NLRP6 ADIPOQ
IL4 GSTT1 ACVR2B TNFRSF11B SERPINA1 CYP11B2 HINT1 ESR1 HSD11B2 CCL5 IL23R TSLP GRIN2B CCR5 KCNE1 GRIN2A IL4R MTHFR KCNQ1 LRP2 FABP2 STMN1 ST3GAL4 TNNT2 EDN1
MAP3K5 PIR PDE4B SLC6A4 PNPLA3 PRL IGF2R MBD2 IGFBP3 KCNJ2 MAP2K6 ESR2 PTPN22 APOA1 LIPC CHRNA5 FST KCNMB1 TSNAX CACNA1C NR3C1 IRS1 MTRR IGF1 PLS3
SIM1 NPPB GPR50 SIRT3 SPP1 ADRB1 ATG16L1 PPARGC1A MC4R VDR APOB CHRNA3 APOE ACE CBS DNMT3A DNMT1 LEPR

Gene list: sexspecific
